Organism: Homo sapiens
Source: Harmonizome dataset GO Biological Process Annotations 2023
Set type: biological process
Association: gene-biological process associations from curated gene annotations
Measurement: association by literature curation

Genes (7):
BMP4, CENPF, MRTFB, MTPN, SIRT2, SOX15, TGFB1

Gene set: regulation of striated muscle tissue development
Any process that modulates the frequency, rate or extent of striated muscle development. (Gene Ontology, GO_0016202)
Link: http://amigo.geneontology.org/amigo/term/GO_0016202
